Organism: Homo sapiens
Source: Harmonizome dataset HPA Tissue Protein Expression Profiles (part 2 of 2)
Set type: tissue
Association: protein-tissue associations by differential expression of protein across tissues
Measurement: protein expression by immunohistochemistry

Low expression, continued:
ZNF700, ZNF69, ZNF763, ZNF439, ZNF440, PPP4C, LURAP1, NUDCD2, MFNG, ZNF512, PPWD1, ZNF683, ERI1, TIMM13, ACVR1, HECW1, POLR1B, NRIP3, VASH1, OR8S1, PYDC2, IFI6, IL17RD, EEF1AKMT2, R3HCC1L,
TSGA10, ACAD8, NT5DC2, ZNF541, SLC39A3, OSBPL5, ICOSLG, ACD, MAPK15, ZBTB37, ACACB, DBT, CHTF8, DONSON, YPEL4, MT-CYB, C5orf58, ZNF16, RAB18, LMLN, RNF148, GSDME, PFDN6, IRS4, AGAP2,
NDUFAF6, ICE2, CLK4, STXBP5, RSPO1, MECOM, PYROXD1, BAZ2B, PNLIPRP3, LARP7, SVBP, LRRC4C, IFT56, CCDC93, IMPA1, WDFY1, PPP1R3C, CHRNA1, EML4, SMDT1, TBX10, MECR, NFS1, PACSIN3, ABR,
CES4A, MMEL1, IDE, U2AF1, ZNF383, NECTIN1, CCDC140, ARSK, SLC14A2, EN1, UEVLD, CX3CL1, TMC5, TTF1, NBEAL1, MAPRE1, WDR31, SOD2, NOP10, YPEL1, YPEL3, YPEL2, HSPA1B, TBC1D12, ZNF512B,
IGF2BP3, SERPINB6, TMEM245, PIP5K1C, DYRK2, EFHC1, SELENOP, CCDC186, CBLB, MMAA, PCDH17, GTPBP10, TOMM6, ZNF296, RNF150, VRTN, EIF3CL, NAXD, EIF2AK3, HPRT1, DMAC1, STX6, COPZ1, CNOT9, MMAB,
TMCC3, AQP11, HSD17B12, PLEKHA5, UQCRH, LHPP, TGM6, LRRC55, STK32B, FMO2, DCAF4, PRPF18, PLD6, CPNE3, EIF3M, SLC6A20, BAIAP2, EIF3C, GAL3ST4, RAB30, SLC9B2, C11orf96, LAMC2, TOR3A, VAPA,
TMEM232, GIMAP1, ABHD1, UBE4A, CRCP, RGS14, VSIG8, ABTB1, PRIMPOL, CAMK1D, XPNPEP3, PLCXD1, RMND1, TSR2, TSLIG3B, RGS11, WHRN, TMEM156, FXYD3, AMZ2, RHOU, DDC, TXNDC17, OR51T1, ATL1,
RANBP6, TLCD1, SAMD4B, MCOLN2, TMEM229B, ZSCAN30, PEX13, CENPB, SSB, TEP1, BNIP3, ATP5PO, KIF7, MTG1, SARS2, TPP2, CRACDL, NDUFV2, HARBI1, NUDT7, SETBP1, PLA1A, CSNK1G1, NMI, CWC15,
CHRD, CHMP4C, TBC1D14, KLHL7, C7, KDELR1, LIAT1, VPS36, NIPSNAP2, ZFP42, DENND11, PCDH8, TBC1D9B, SLC7A2, KDSR, RSL24D1, PPIE, CMC2, PTPRT, HNRNPDL, BANP, SCAND1, LOC102724007, PRMT5, LMBR1,
CWH43, BICDL2, SLC38A4, MAPK9, GYS1, M1AP, OSMR, NUDT12, TARS1, PSKH1, KCNA5, SAMD4A, DNAJB12, ERMP1, PMCH, CRPPA, KLHL25, BCKDHB, IDI1, SHTN1, TRIM59, CCK, WASHC2C, WASHC2A, MDM4,
C3orf38, RAD23B, MT-ND3, NCLN, STARD5, PGF, AP3B1, ADH5, GNAL, GARIN5B, CARD10, FGF19, COX8A, WDR83, FOXRED2, TENT5A, KATNAL1, SNX11, BDKRB1, PRP4K, FAT3, ZNF507, GARIN1B, NR2C2AP, NUP58,
ZNHIT1, ENOSF1, PGAP3, SUN1, ZFYVE19, DNAJC21, TMEM45B, ZNF665, KDELR2, TRAPPC1, MASP2, NDST1, DTWD1, PICK1, C1orf220, MINDY2, GCNT1, MAOA, NUP85, ZCCHC2, NDUFB1, WDR11, VPS37B, USP47, FOXK1,
HSD17B8, MARK2, MRPL28, DNMT3L, COL12A1, IFT80, CHD1, PEX14, MND1, HSPB2, KATNB1, SLC4A8, RAP1GDS1, CHMP4B, ST3GAL1, CNOT8, ZNF160, NBR1, TCAF2, CYP1A1, GRSF1, PCYT1A, WIPF3, NDUFB2, LOC102724536,
ERI3, GTPBP3, WDR18, TRIM71, IGDCC3, VPS11, BANF2, ELMOD3, ARL11, HSPA6, SOCS2, PLPP6, KCNH6, MRPL10, SLC9A7, NDUFA2, NOL3, MT-CO3, THEMIS2, GPSM1, TTC39A, SAMD7, SDHA, ZSWIM6, EFNA5,
TMED5, TMEM51, SIK2, LYSMD3, CFAP90, KLHDC8A, PMM1, NPIPA5, NPIPA7, NPIPA1, NPIPA3, PAPOLB, DLD, CCDC61, MMP14, RNASEK, CLEC16A, ADAT1, MRPL53, ZNF844, VPS50, PNPLA8, PHLDB1, DYRK4, ERLEC1,
USP37, ATXN1, CSRNP3, KCNJ16, FASTKD3, ITIH5, TRIM67, NPIPB8, MOGAT2, HAUS5, CKMT1A, CKMT1B, GGA2, PCLO, IQCH, MBD6, ABHD14A, AKAP11, SEC23B, GRB10, HDDC2, POLR3A, SDHAF4, GSDMD, TRIM49C,
COIL, QPCT, EED, MRPL24, TREX1, CHPF, CLUL1, CSRNP2, AUTS2, MIR3654, LGSN, CDC16, MUTYH, RSL1D1, COL22A1, PXDNL, UQCRFS1, ARMCX1, IKZF2, SPATA31F1, MUM1, KEL, PPP5C, GMPR2, POLR1D,
IDI2, ANAPC4, CNIH4, IPO4, ZNF18, ZC3H12A, C5orf52, SENP6, ADCY3, SFXN3, TYW5, MYO1H, RAB9B, LRRC4B, SFXN5, KRABD1, CREBL2, TRPT1, UBA5, CDK15, ZNF362, RBM46, DAD1, NPHP1, TRAPPC4,
TULP2, PKD2L1, CFAP20, ADAM22, NDUFS6, SOWAHC, IER3, NDUFC2-KCTD14, NDUFC2, TRIM17, KDM5D, SLC25A33, HTR4, TTC19, PC, BCAT2, RFX1, TSLIG2, ZNF662, GUCY2C, SNX12, KIAA1755, EXOC3L4, PDGFA, COX17,
POM121L12, PPP1R10, VARS1, NRF1, YY2, TMEM74, GLCE, PLPPR4, PGGT1B, WDR59, MYCBPAP, ARHGDIG, CD1B, CELSR3, MPZL2, CDS1, LAD1, PPIL4, ROCK2, CBX6, OR4K15, RNF25, MORN3, HIGD2A, NRN1L,
AKAP19, USP24, TFEC, LOC100652824, SCN2B, GPBP1, MFAP3, CIMAP1D, TREML2, GPRC5B, TATDN2, GORASP1, NPVF, TAF8, HSPA1A, STXBP6, EDIL3, SUFU, NCAPD2, MCMBP, CLK1, IREB2, MRPL58, KRABD3, COX6A1,
NAV3, ARL2, ERG28, MRPL1, ALDH1L1, PPM1J, CYSRT1, HDDC3, HIRIP3, SH3BP5L, EXTL2, FCRL3, CCZ1, HSBP1, ECI2, FOXC1, MYO5B, AASDH, SS18L1, ZNF695, TTC23, MRPL51, VIPAS39, SFRP1, ADPGK,
GABBR1, SERINC4, GPAT4, LRP5L, GADD45GIP1, EMC8, NDUFB9, LRCH2, SDR39U1, ALS2, NCR3LG1, LRRC1, ZDHHC24, RNF149, SERPINE1, DCAF11, ANKRD13D, TMEM215, PPA1, PKMYT1, NIBAN2, PP14571, LMAN1L, SPAG17, SLC41A2,
PCDH1, ENAH, CAPN5, PPP2R1A, NTRK1, PIH1D2, OR2D3, CAPN8, RBBP9, TNFSF10, RANBP9, CCDC69, MARCHF4, U2AF2, PTK7, H2BW1, GPR135, FAM149A, B3GNT9, PSMD2, ATP6V1E1, CHPT1, NF2, MRPS31, PPM1E,
EXOSC7, GIGYF2, BDH1, PPM1M, SCARB2, MYO6, DHX30, CACNG1, RALGAPB, MFN1, OR8K1, KLHDC2, RETNLB, LINC02875, USE1, TRAPPC3, VGLL4, XIAP, STEAP1, CFAP46, THUMPD3, BLTP3A, TEX47, KPNA1, ZSCAN4,
TFAP2D, HPS3, PLEKHG2, COL19A1, DBI, AZIN2, SLC25A42, KCNJ5-AS1, LCN8, ZNF184, HELZ, EXOC6B, NODAL, CREB3L3, HENMT1, XAGE1B, ZBTB4, LRRN3, FKBPL, PPAT, TMX2, EPS8L2, TCERG1, SCNN1B, SNTA1,
FAM167B, IMMP1LP2, COX11, TMIGD1, CHD3, CDH12, LMCD1, LRRN4, DIAPH2, ZKSCAN7, ARL14EP, PSMB11, FKBP9, ABCD3, MON1B, KRT24, PTDSS2, TRABD2A, TRABD2B, U2SURP, RNF167, TRIM44, LOC102725420, ADAMTSL3, TMEM41B,
IMMT, CLDN15, OSCP1, PGAM1, PGAM4, SYDE2, ANKRD34B, TLDC2, ZNF837, ZNF426, ERN2, PCIF1, GNB4, ADAP1, C1orf226, ATP1B4, COX15, DHRS9, CYP24A1, ANKS6, KIF5A, FMR1, CDNF, PLD4, ZNF709,
GPAT3, MTARC2, ZNF672, NDUFA12, TBC1D26, ZNF770, RBMS1, TIMM8A, CHCHD3, DIS3L, SAMD12, RMND5B, AWAT2, NEMP1, CCDC144NL, CCDC166, CNMD, CTSV, PTGR2, ITGA3, FNDC1, DCBLD2, NOS2, PGP, SIPA1L3,
TK2, CARD11, JHY, IFRD1, NENF, ARHGEF17, TUBB2A, CTTN, ALG12, MAML2, MAP6D1, ECT2L, CAMK1, ADAMTS4, RABEP2, SWSAP1, A4GALT, FH, FAM229A, CRYM, ITGB6, NKX2-8, USP44, BDH2, NAA16,
C2CD2, RBM20, FIBIN, TGM5, NDUFB7, FXN, MVK, DSCR8, BCL7C, ZNF70, DDIT4L, HGF, LRP4, ZNF860, FBL, PEX7, VPS33A, TOMM5, PLXDC2, CLDND1, GATD3, C5orf47, ARHGAP26, CCDC134, RAB1A,
BLM, DFFA, SEL1L3, CPA5, FAP, IZUMO3, PUM2, SHC3, CYB5B, GINM1, TMEM139, PJA1, MMGT1, ACSL4, POFUT4, MIER2, TUBE1, H6PD, UBXN11, BRD3, OGA, DNAH17, SZT2, ZFP41, TSC22D2,
UBFD1, CNTNAP1, PARP16, DDX23, PARP11, ATP13A5, MSL2, NAT1, FXYD6, ATP1A4, ARHGAP9, CCDC12, ARF6, ZNF641, FBXO38, PSME3IP1, PRSS55, ARL6IP5, DNM2, HLCS, ZNRF1, GARIN2, AAMP, PSMA6, PLPP4,
EPHA1, BMPR2, TSEN34, GPR153, SGPP1, LRRC18, TMEM119, ZBTB8A, NLRP1, RTCB, S100A1, DMRTA1, SENP3, SPATA33, ACAP1, NXT2, RCOR2, CTSO, ATP23, ZDHHC15, MARCKSL1, YLPM1, MICALL2, MELTF, EOLA1,
EOLA2, TNIP1, PTPRK, NR1H4, ZRANB2, UBA7, MROH9, PRR5, SMIM23, MRPS26, UQCC3, RNF215, FOSB, FAM229B, SLC29A2, SENP2, UBALD1, DPYSL4, EMID1, PIERCE2, SF3B5, C18orf32, KCTD18, TCP11L2, TCEAL2,
ELF4, GPR183, CARF, ZSWIM8, SH3PXD2B, ARL17B, ARL17A, FN3KRP, PCSK6, HAUS3, ZBTB20, RESF1, TNPO2, DCHS1, ARFGEF3, TEKT4, PCCB, C16orf54, PPFIBP2, FOXQ1, NAA40, CST9, PKIG, CCDC7, MDH2,
DMBX1, GTF3C1, TPMT, MAK16, FAM120B, UBE3A, LOC100128398, STKLD1, CNTFR, ELOVL1, EIF2A, PFN2, ETFBKMT, PNPLA5, CHEK2, TRIM32, SKOR2, CDK14, COQ7, NOL10, EIPR1, TBL3, ZNF287, SLX4IP, PTGFRN,
IFIT1, ME2, MAP2K5, ATRIP, WIPF2, SUDS3, SUCO, MAGEE2, MRPL57, RNF31, ZSCAN31, SLC25A22, PDE8A, TRPV4, DSTN, GALNT14, ARL6IP1, BCAS4, MNS1, LAMB3, NETO2, TMEM196, RTN4IP1, SPATS2L, RIMS1,
TRARG1, MOB4, PPCDC, GPC4, TUSC1, CIB2, MBTPS2, SLC6A9, AP2M1, MINK1, PWWP2A, DIRAS1, SELENOT, ATP11AUN, TSLIG3A, MOB2, HOXA4, C10orf71, KCNG1, ORAI2, CIAO2A, MEAK7, KPNB1, RPL13A, ADGRB3,
COPS7A, ZNF791, OSGIN2, RBFA, ZNF532, SLC6A5, PP12613, PPEF2, ANKRD50, GOLGA6L4, CASP16P, MAGOH, EI24, UGCG, KBTBD4, PIK3CA, WDPCP, PPP2R5B, NHERF4, RAB6A, ZBTB26, MMP11, KCNJ5, ALKBH3, CUL2,
PJA2, UNG, KCTD9, ZNF582, SH2D4A, UBR2, AK8, MAK, TMEM164, LARP6, FRMD8, RHEBL1, PNISR, SPHKAP, MIF, GMDS, CHIA, JADE1, PES1, ANKUB1, OPA1, GSTZ1, REEP6, MYO10, CFAP263,
NLE1, ZNF382, TTBK2, ETFA, GDNF, YIPF6, SPIRE2, DPP10, COMMD10, GLI1, OR2T11, B3GNT5, SHISA5, XPA, FLJ32790, MAGOHB, ABAT, MPDU1, SDR9C7, PRPF3, DACT1, DECR1, JAKMIP2, EMC10, RALGAPA1,
TMCO6, KIAA0825, LRRC10, NOSTRIN, ATP13A4, LSM12, TIMM50, SLC12A8, ROBO3, GNG5, COQ8A, RFK, ZIM3, BEGAIN, ALOX5, FNDC3A, PPP6C, SOST, FMC1, CASP12, FAM24A, FAM24B, DYNLT3, NDRG3, TSSC4,
R3HDM4, KRABD2, PSMC4, PURB, FAM131A, ARHGAP40, SLITRK2, ALKBH5, ZDHHC18, ECI1, HNRNPA0, ARSA, DNAI3, LGR5, ICA1, MYRF, RAB6C, NHP2, HAND1, SLC9A5, DCAF13, SIX4, NOMO2, TMEM44, IL40,
CCNB3, TBR1, KPNA4, ADAM9, GOLGA8R, GOLGA8N, IPPK, PLGRKT, LXN, UNC93B1, GNAI2, TRIM52, KIF3B, TAF6, LINC01554, NTPCR, HIKESHI, IGF2BP2-AS1, PLPPR3, ZNF514, CRYGN, RASD2, SPZ1, HINT3, VMA12,
DAAM2, PDE12, RNF214, RUFY2, SLC9D1, SFT2D2, ESYT2, SLC11A1, PRPF40A, FAM9B, TM7SF3, ARPC1A, C1orf94, PDK1, FAM222A, MXRA8, TMEM62, PLCD1, POU2F1, NBEA, CSTPP1, GLRB, XKR4, MAGEA11, PRKACA,
RWDD4, ENOPH1, ICE1, MRPS18C, NUDT16, C1QTNF2, AFG3L2, HIPK1, PALM, IKZF4, MORN5, C10orf95, ANKRD34C, PIR, RNF32, NMNAT2, LDHAL6A, MPHOSPH9, LAMB4, ZNF546, RASGRP4, PTHLH, TMEM38B, ARHGAP22, TOB2,
GPR158, BTF3L4, ZNF268, CLIP2, VPS4A, CIAO3, MAP1S, ARL14, ETF1, ZC3H12D, ELMOD2, MET, TAS2R42, SNU13, USP32, PGAP2, ANKRD18B, CIDEB, BEST3, NBAS, FIS1, ICA1L, SCD5, CFAP52, SLC9A2,
ANKRD18A, EPHX4, GPC1, SETD2, MRPL16, TCHP, PDHA1, FAM199X, TMCC1, MID2, PSMD10, GGN, MSANTD2, SLAMF6, EDAR, MPZL1, DHX58, STARD4, ZNF277, CLIC1, FHIP1B, LARP1, GMPR, TGFA, RPLP0,
TFDP2, EXOC3L1, ELP3, SGSH, SNX21, GAB4, SETD9, UFC1, MRPL39, TRPV1, SHPK, TYW3, CPT2, ABCG4, PCYOX1, KTI12, POLR3C, ZNF688, MRPS15, SCLY, DDX19A, EIF3K, TMEM125, ECSIT, CARD14,
PPP2CA, RGL2, RSPH14, EREG, REEP5, ZIK1, FOXP2, AGL, TENM3, CLASP1, RRH, DRAM1, ZC3H7A, CEP192, RTL9, DCTD, MRPL37, GORAB, GET3, TXN, CAMK2G, IGF2R, DDX56, FAM217A, PIGG,
DEPDC1, SMARCAL1, FAM231A, FAM231C, LMO7, SLC67A2, CCDC127, TAF1A, WDR3, TIPARP, KCNN3, SLC35F5, USP12, USP46, C1QTNF12, PGK2, UVSSA, FADD, WWP2, MTF1, TRIM27, CDH4, LINC01164, OPRK1, IGF1R,
LIN7C, LMF2, SPRING1, REV1, METTL21C, SUOX, CAMLG, SKA2, NMRK1, MACROD2, TMEM106C, ACTMAP, SSX7, SSX5, SSX3, SSX1, ZSCAN21, TRIAP1, ADAM23, PTCD2, REXO1L1P, ANK3, CCDC110, SLC66A1LP, TMEM175,
RNF170, IDH3A, PRDM4, BATF2, ABLIM1, TMED1, ABHD11, LLGL1, SLC9C2, KLHL29, YIF1B, CEP170B, ZDHHC7, PKP3, CDH18, VAC14, CASP7, UBE2H, GIN1, LRCH1, MAGED2, SPICE1, SCAF11, PPM1H, PTK2B,
DNAH10, TMEM108, OR1S1, OR1S2, BBX, FJX1, DOK7, CIMAP3, RETREG2, IGSF11, SH3RF2, LOC100996342, TPGS2, ALDH7A1, PRRX2, PAPOLG, AKAP1, SFXN2, IL24, ILRUN, PEX19, KMT5C, SCAPER, GJA10, RGS3,
NAP1L4, PTAFR, MAP4, STK17B, ATP1A1, PGRMC1, CAMK1G, GBF1, NANP, SNAPC4, PVRIG, CEP55, ASPHD1, PHLDB2, FAM20A, CEP63, SYTL2, PRICKLE3, CDKL4, TRAK1, DIABLO, C7orf57, PEX26, STX19, MAD2L1,
STIP1, ASB15, EIF5A, SHH, LPCAT4, TGFBR3, NUP62CL, SCYL2, MIRLET7BHG, SRFBP1, COL9A3, DENND4B, RBBP6, MMP3, VAMP5, PRDX3, PLAC9, ARID4B, DNAL4, PATL1, COLGALT2, SPTAN1, PDE1C, ELK4, OR4X2,
KYNU, MAPRE3, DHDDS, MGST1, C2orf15, CARS1, WDR43, SH3YL1, VRK2, STK39, SAT2, SYS1, TJP2, GOLM1, AVL9, NRSN2, RBM28, LENEP, IRAK1BP1, NSFL1C, ZNF774, CCN1, PFDN1, SLC36A1, CADM1,
AIFM1, TIMMDC1, UBC, POLR3GL, TMEM71, FHIP1A, ABCB7, FAM81A, NCSTN, NEU1, C19orf18, FAM107B, SIX2, LRRC31, ACBD5, ZFHX3, JADE3, SLC30A7, ELK1, VSIG2, ABCG5, ELL3, RELB, PRODH, GPC5,
NMT2, LZTS2, ARHGEF39, USP14, NFIC, LRMDA, GPAM, VDAC3, HOXA1, ISG15, SULF2, DCTPP1, CARMIL3, PPP3R2, PPP3R1, PRKCZ, SPATA20, RAI14, SCN11A, RPL18A, ZNF572, RXFP3, MRPL40, RIPPLY3, DCAF4L2,
PTPN4, TLE2, PROKR2, TRIM35, ATPAF2, LIX1, KHDRBS1, MCCD1, HAUS2, TBC1D4, NDUFB4, DGAT2, GSG1L, GDI2, ARHGAP11A, PEX11B, NPAS2, MRPS14, MID1IP1, NPY1R, WDR37, TRPM7, EIF3F, IQCJ, KLKB1,
LRRC27, ITPR3, SHB, NLRP10, NLRP5, ISLR, C17orf75, COA4, HEPN1, LOC81691, PDE6D, LINC03040, ACSM4, CEP97, SLC10A4, ZNF529, MGAT2, HSPA2, MRC2, L3MBTL3, C7orf25, TNFRSF1A, B3GALNT2, TMPRSS11F, TCOF1,
IL18RAP, AHSA2P, RBM27, CCNJL, CDH1, C11orf86, SPATA13, PEBP1, TAF4B, TSACC, C1orf216, SCRIB, CNN3, ZFTRAF1, NOL4L, CDCP1, CRYZ, SEMA3E, SAP30, ZNF576, MUC1, CDC34, TJP1, SLC2A10, VANGL1,
BTBD7, NGRN, RABEPK, PDE8B, RARS1, ITIH3, TUBB4B, OTP, LMNB2, PPP1R11, BMS1, NME8, NSUN2, CDAN1, SAV1, PNKD, RASGEF1A, PLCXD2, ACOT2, ACOT1, RAB3D, GALNT6, TST, CTHRC1, C22orf23,
SPTBN1, CYGB, WRAP53, TRIML1, ACOT12, VAMP4, TMEM94, MPC2, VSTM2L, ATP6V1C1, WWC1, BCR, SORCS3, DR1, KCTD3, CENPH, ACSF2, TNN, ZNF780A, ZNF780B, TSPAN6, DPY19L4, HECA, APEH, PAQR9,
OTOR, PSMD9, BORCS7, MYC, PTAR1, SBDS, NTF3, CYBC1, AP1AR, SEMA3G, RPS27A, HTATIP2, CNOT12, CCDC157, ZNF317, RTL10, FKTN, DUOXA2, ZBTB24, SS18, LMAN1, CCDC91, MATK, PAAF1, EPB41L1,
ANGPTL5, ABHD4, TFB1M, C18orf54, TVP23A, MRPS25, COL5A1, WASF1, ACO1, ZNF354A, PHC2, RNF145, WNT9A, CHADL, REV3L, EPHA10, PLCL2, MRPL32, FKBP7, ST7, DNAJC24, KRT37, TNRC18, DLG1, LGI1,
IFNG, ATP6AP1L, GABRB1, MIR1-1HG, PRRG2, CCNL1, CALHM5, MAP9, PCOLCE, CA14, PTPN20, DCUN1D1, ACOT8, PDRG1, SLC71A2, SRRM5, GCSAM, UXS1, FAM167A, FTSJ3, RNF8, HIVEP1, KATNBL1, CFAP141, SNRPD1,
GBGT1, NR1I3, ATF5, MKS1, TPBG, SF3B6, SRPK2, GPN3, ATRNL1, SPDYE4, PTCD3, OPALIN, RRS1, ZNF606, BACE2, TSPAN4, RB1CC1, DTNB, MKNK2, NUFIP2, SSTR1, KCNA2, SRSF9, DIS3L2, RPL23A,
TXNDC12, P2RX3, AHRR, WDR19, TNFRSF9, ATF6, PRDM11, CMC4, TLR3, SIGLEC7, BNC2, SLC24A2, MFSD12, CBR4, NUDT16L1, IGSF1, WDFY3, GSTM2, EXTL1, WEE2, TWF1, ADGRA3, HMGCS1, NMS, CFAP157,
ITGA6, LTA, ZNF704, STARD7, NOX1, ZNF75A, BCAR1, MRPL17, LYPD6B, SUMF2, NAP1L3, ABCC3, KIAA1217, HSCB, GRAPL, RIPK1, GLOD4, TERB1, SRPK3, CCAR2, PRSS27, MPRIP, IL25, TARBP1, GLOD5,
FIRRM, ZBTB10, KLHL8, ENY2, MYH10, GIPC2, GFPT2, COL13A1, TEX35, EHMT2, MARVELD2, LOC100129603, PTGR1, CHD7, TIMM10, NAB2, CLMP, NKAIN4, ULK3, RABL2B, ANKZF1, KIF21A, NDEL1, CEACAM16, HS6ST3,
WBP11, IFT122, ATP13A3, USP6, LSM14B, RILP, NTN4, PRR11, HOOK2, PRR32, RPS21, ASXL3, FGD4, ZNF490, SLC38A12, ESF1, RNF175, PTPN2, MAPDA, MEGF10, FNBP4, ZNF286B, MBTD1, RGS16, C1GALT1C1,
PLXNB1, PTER, CRTAM, SLC27A6, IL33R, YJU2, USP33, DGLUCY, CHKA, PDE4B, TRIM55, SMPD4, SH2D4B, WT1, ZC3H3, CDS2, SEMA3F, LOC102724615, RBKS, ANAPC11, NPR3, NQO1, ARHGAP10, GLCCI1, CFAP92,
MRPL20, PM20D2, MGC39545, WDCP, ACBD4, MAGI3, IFT81, B3GAT3, RPS18, NMRAL1, ARHGEF35, EPHB3, IQCC, C21orf58, DNAJA2, TJP3, C3orf52, ZNF574, FAM13B, STX16, CTNNB1, DCTN6, GAPVD1, SLC22A7, LINC01545,
SPG11, TTLL7, BCL9L, CNNM4, MGC34800, MRTO4, MYO1B, GOLGA1, EVA1B, SSX2IP, AAR2, CIART, RABL2A, PCCA, KLF15, GTF2H3, FAM9A, ZNF827, CCDC172, BOD1, BOD1L2, ACCS, SPSB2, GTF2B, NOP2,
ZNF550, CLRN3, DIAPH3, ATP2B3, MAPT, MAGEE1, GPT2, GCAT, C1orf141, SLC52A1, POMT2, PNPLA7, PFDN5, OSGEP, ZXDB, ZXDA, ACOT9, TNFSF18, AMD1, TSEN15, NDRG2, TM2D1, RDH14, CCNC, PLEKHS1,
USP21, SLC37A4, ZNF30, IMPACT, C1orf54, SLC20A2, NAT8, CFL2, ZRSR2, HYAL1, QTGAL, PLS3, ZC3H7B, CGN, SYT14, CLINT1, PDCD10, PPP2R2B, CACNB1, DUSP28, FRMD3, ADCY10, SMCO3, PKIA, DZANK1,
HTR1E, CASP8, GPRC5C, PIWIL3, ACKR3, ILDR1, UGGT2, TM6SF1, SUPT4H1, VTA1, ZFP3, ZNFX1, ALCAM, GLS2, CCDC85C, C2CD3, REDIC1, MAP3K20, ARFIP2, EID2B, FUT6, FUT5, FUT3, CNOT4, NRROS,
SPTBN2, NOM1, PSME3, GOLGA7, GOLGA7B, PPP3CA, KRTAP23-1, ZNF703, SNORA63, LDLRAD3, MITD1, ACSM6, ANXA2R, LTK, CHRNA7, ACAP3, RNF128, MPC1, WNT8A, CEACAM4, POFUT1, RPF2, JUP, SLC6A6, ITSN1,
MESD, POC1B, SHROOM3, CLDN3, CCDC158, ERCC6L2, PARS2, CCDC28B, TMEM237, NKAIN2, TSHR, PRR29, CDC6, CISD2, GSTK1, SHISAL2A, FAM53B, ARHGAP44, PXMP4, PRICKLE2, UBAC2, CBLC, CC2D1A, RRN3, LDAF1,
PRDX4, GNB1, GNB3, GNB2, HIVEP2, PNMA2, BHLHE40, WDR89, ACER1, HDHD2, TM2D3, UBE2E1, UBE2E3, ZDHHC23, EZR, CRIP3, DEFB125, RANBP1, FLACC1, TBC1D25, NAT10, C2CD2L, ZNF654, MPND, CFAP47

Set: bone marrow
The soft, fatty, vascular tissue that fills most bone cavities and is the source of red blood cells and many white blood cells. (BRENDA Tissue and Enzyme Source Ontology, BTO_0000141)
